Organism: Mus musculus
Source: Gene Ontology annotations
Aspect: biological process
Evidence codes: IEA electronic annotation; IMP mutant phenotype; ISO sequence orthology

Genes annotated directly (3):
- Stat3 (signal transducer and activator of transcription 3): involved in, IEA
- Dnm1l (dynamin 1-like): involved in, IMP (occurs in cardiac muscle cell; occurs in mitochondrion) PMID:20585624
- Atp5if1 (ATP synthase inhibitory factor subunit 1): involved in, ISO

Further genes annotated to more specific terms (85):
- Bcl2l1 (BCL2-like 1)
- Mlxipl (MLX interacting protein-like)
- Vcp (valosin containing protein)
- Zbtb20 (zinc finger and BTB domain containing 20)
- Il4 (interleukin 4)
- Tigar (Trp53 induced glycolysis regulatory phosphatase)
- Ier3 (immediate early response 3)
- Entpd1 (ectonucleoside triphosphate diphosphohydrolase 1)
- Fis1 (fission, mitochondrial 1)
- Dnajc30 (DnaJ heat shock protein family (Hsp40) member C30)
- Sirt6 (sirtuin 6)
- Gpd1 (glycerol-3-phosphate dehydrogenase 1 (soluble))
- Src (src proto-oncogene, non-receptor tyrosine kinase)
- Ins2 (insulin II)
- Antkmt (adenine nucleotide translocase lysine methyltransferase)
- Zbtb7a (zinc finger and BTB domain containing 7a)
- Actn3 (actinin alpha 3)
- Prkaa1 (protein kinase, AMP-activated, alpha 1 catalytic subunit)
- Tspo (translocator protein)
- Hnf1a (HNF1 homeobox A)
- Prkag2 (protein kinase, AMP-activated, gamma 2 non-catalytic subunit)
- Mir1a-2 (microRNA 1a-2)
- Git1 (GIT ArfGAP 1)
- Fbp1 (fructose bisphosphatase 1)
- Prkag3 (protein kinase, AMP-activated, gamma 3 non-catalytic subunit)
- Trem2 (triggering receptor expressed on myeloid cells 2)
- Slc4a1 (solute carrier family 4 (anion exchanger), member 1)
- Ppp2ca (protein phosphatase 2 (formerly 2A), catalytic subunit, alpha isoform)
- Mtor (mechanistic target of rapamycin kinase)
- Ifng (interferon gamma)
- Pid1 (phosphotyrosine interaction domain containing 1)
- Ddit4 (DNA-damage-inducible transcript 4)
- Tmsb4x (thymosin, beta 4, X chromosome)
- Prkaa2 (protein kinase, AMP-activated, alpha 2 catalytic subunit)
- Prkag1 (protein kinase, AMP-activated, gamma 1 non-catalytic subunit)
- Gapdhs (glyceraldehyde-3-phosphate dehydrogenase, spermatogenic)
- Ndufc2 (NADH:ubiquinone oxidoreductase subunit C2)
- Arnt (aryl hydrocarbon receptor nuclear translocator)
- P2rx7 (purinergic receptor P2X, ligand-gated ion channel, 7)
- Slc2a6 (solute carrier family 2 (facilitated glucose transporter), member 6)
- Adcy10 (adenylate cyclase 10)
- Ppargc1a (peroxisome proliferative activated receptor, gamma, coactivator 1 alpha)
- Il3 (interleukin 3)
- Psen1 (presenilin 1)
- Uchl1 (ubiquitin carboxy-terminal hydrolase L1)
- Hif1a (hypoxia inducible factor 1, alpha subunit)
- Insr (insulin receptor)
- Igf1 (insulin-like growth factor 1)
- Map2k1 (mitogen-activated protein kinase kinase 1)
- App (amyloid beta precursor protein)
- Prxl2c (peroxiredoxin like 2C)
- Mtch2 (mitochondrial carrier 2)
- Mlst8 (MTOR associated protein, LST8 homolog (S. cerevisiae))
- Eif6 (eukaryotic translation initiation factor 6)
- Parp1 (poly (ADP-ribose) polymerase family, member 1)
- Jmjd8 (jumonji domain containing 8)
- Pfkfb1 (6-phosphofructo-2-kinase/fructose-2,6-biphosphatase 1)
- Tafazzin (tafazzin, phospholipid-lysophospholipid transacylase)
- Htr2a (5-hydroxytryptamine (serotonin) receptor 2A)
- Slc25a12 (solute carrier family 25 (mitochondrial carrier, Aralar), member 12)
- Ogt (O-linked N-acetylglucosamine (GlcNAc) transferase (UDP-N-acetylglucosamine:polypeptide-N-acetylglucosaminyl transferase))
- Nupr1 (nuclear protein transcription regulator 1)
- Cbfa2t3 (CBFA2/RUNX1 translocation partner 3)
- Trim63 (tripartite motif-containing 63)
- Ncor1 (nuclear receptor co-repressor 1)
- Trex1 (three prime repair exonuclease 1)
- Myog (myogenin)
- Ep300 (E1A binding protein p300)
- Slc4a4 (solute carrier family 4 (anion exchanger), member 4)
- Mir1a-1 (microRNA 1a-1)
- Arl2 (ADP-ribosylation factor-like 2)
- Esrrb (estrogen related receptor, beta)
- Myc (Myc proto-oncogene, bHLH transcription factor)
- Flcn (folliculin)
- Sphk2 (sphingosine kinase 2)
- Bend3 (BEN domain containing 3)
- Rptor (regulatory associated protein of MTOR, complex 1)
- Gck (glucokinase)
- Hdac4 (histone deacetylase 4)
- Prkaca (protein kinase, cAMP dependent, catalytic, alpha)
- Ins1 (insulin I)
- Eno1 (enolase 1, alpha non-neuron)
- Atpsckmt (ATP synthase C subunit lysine N-methyltransferase)
- Ppara (peroxisome proliferator activated receptor alpha)
- Prkn (parkin RBR E3 ubiquitin protein ligase)

GO term: regulation of ATP metabolic process
Any process that modulates the frequency, rate or extent of ATP metabolic process.
Identifier: GO:1903578
Synonyms: regulation of ATP metabolism
Parent terms: is a regulation of purine nucleotide metabolic process
Regulates: regulates ATP metabolic process
Child terms with annotated genes: regulation of glycolytic process (63); negative regulation of ATP metabolic process (30); positive regulation of ATP metabolic process (46); regulation of ATP biosynthetic process (24)
